Organism: Mus musculus
Source: Mouse Genome Informatics, Mammalian Phenotype annotations of single-gene genotypes

Genes whose perturbation gives this phenotype (6):
- Arid2 (AT-rich interaction domain 2): Arid2<tm1a(EUCOMM)Wtsi>/Arid2<tm1a(EUCOMM)Wtsi> PMID:25299188
- b2b251Clo: b2b251Clo/b2b251Clo
- Cep290 (centrosomal protein 290): Cep290<b2b1454Clo>/Cep290<b2b1454Clo>
- Gpc3 (glypican 3): Gpc3<tm1Snd>/Y PMID:19733558
- Nr1d2 (nuclear receptor subfamily 1, group D, member 2): Nr1d2<tm1Dgen>/Nr1d2<tm1Dgen> PMID:27058611
- Tgfb2 (transforming growth factor, beta 2): Tgfb2<tm1Doe>/Tgfb2<tm1Doe> PMID:11390347

Phenotype: inlet ventricular septal defect
abnormal communications between the two lower chambers of the heart, located posterior to the septal leaflet of the tricuspid valve and which are not associated with defects of the atrioventricular valves
Identifier: MP:0010419
Synonyms: AV Canal type VSD; AV septum-type ventricular septum defect; canal-type ventricular septal defect; endocardial cushion-type ventricular septal defect; inlet-type ventricular septal defect; juxtatricuspid ventricular septal defect
Parent terms: is a ventricular septal defect
